Organism: Homo sapiens
Source: miEAA, Cellular miRNAome Highly expressed mature

microRNAs (9):
hsa-miR-1-3p hsa-miR-100-5p hsa-miR-125b-5p hsa-miR-143-3p hsa-miR-148a-3p hsa-miR-21-5p hsa-miR-26a-5p hsa-miR-30d-5p hsa-miR-99b-5p

microRNA set: Highly expressed in Cardiac progenitor derived
